# Parkinson's disease 25

Organism: Rattus norvegicus
Source: Alliance of Genome Resources disease annotations
Evidence codes: IEA electronic annotation

An early-onset Parkinson's disease characterized by mild to moderately impaired intellectual development that has material basis in homozygous or compound heterozygous mutation in the PTPA gene on chromosome 9q34.11.

Associated genes (1):
- Ptpa (protein phosphatase 2 phosphatase activator): implicated via orthology, IEA based on PTPA (Hsa), Ptpa (Dme)

Identifier: DOID:0070486
Synonyms: autosomal recessive early-onset Parkinson disease 25 with impaired intellectual development; PARK25
Parent terms: is a autosomal recessive disease; is a early-onset Parkinson's disease; is a intellectual disability
